Organism: Mus musculus
Source: Alliance of Genome Resources disease annotations
Evidence codes: IEA electronic annotation

Associated genes (1):
- Pxdn (peroxidasin): implicated via orthology, IEA based on PXDN (Hsa)

Disease: anterior segment dysgenesis 7
An anterior segment dysgenesis that has material basis in homozygous or compound heterozygous mutation in the PXDN gene on chromosome 2p25.
Identifier: DOID:0080612
Synonyms: ASGD7; COPOA; sclerocornea with other ocular anomalies
Parent terms: is a autosomal recessive disease; is a anterior segment dysgenesis
